Gene set: psap
Species: Homo sapiens
Database: Harmonizome dataset GeneRIF Biological Term Annotations
Description: prosaposin. This gene encodes a highly conserved glycoprotein which is a precursor for 4 cleavage products: saposins A, B, C, and D. Each domain of the precursor protein is approximately 80 amino acid residues long with nearly identical placement of cysteine residues and glycosylation sites. Saposins A-D localize primarily to the lysosomal compartment where they facilitate the catabolism of glycosphingolipids with short oligosaccharide groups. The precursor protein exists both as a secretory protein and as an integral membrane protein and has neurotrophic activities. Mutations in this gene have been associated with Gaucher disease, Tay-Sachs disease, and metachromatic leukodystrophy. Alternative splicing results in multiple transcript variants encoding different isoforms. [provided by RefSeq, Jul 2008] (NCBI Entrez Gene Database, 5660)
Set type: biological term
Association: gene-biological term associations from literature-supported statements describing functions of genes
Measurement: association by literature curation

Genes (13):
- ACP3 (acid phosphatase 3)
- AR (androgen receptor)
- KLK3 (kallikrein related peptidase 3)
- MIR23B (microRNA 23b)
- MIR24-1 (microRNA 24-1)
- MIR24-2 (microRNA 24-2)
- MIR27A (microRNA 27a)
- MTCH1 (mitochondrial carrier 1)
- PSAP (prosaposin)
- RAB27A (RAB27A, member RAS oncogene family)
- SYTL1 (synaptotagmin like 1)
- TOM1L1 (target of myb1 like 1 membrane trafficking protein)
- TSG101 (tumor susceptibility 101)
